Relations of Homo sapiens CUL1 in curated interaction databases, through Pathway Commons (part 2 of 2)

CUL1 interacts with OCIAD1 (BioGRID) [PMID 32877691]; OIP5 (BioGRID) [PMID 24269809]; ORC1 (BioGRID) [PMID 31160578]; OSBPL10 (IntAct/BioGRID) [PMID 19615732]; PABPC1 (IntAct/BioGRID) [PMID 21145461]; PABPC4 (IntAct/BioGRID) [PMID 21145461]; PABPN1 (IntAct/BioGRID) [PMID 21145461]; PAEP (BioGRID) [PMID 33961781]; PARP1 (BioGRID) [PMID 34237211]; PCBD1 (IntAct/BioGRID) [PMID 21145461]; PCBP1 (BioGRID) [PMID 27684187]; PCBP2 (IntAct/BioGRID) [PMID 21145461]; PCMT1 (IntAct/BioGRID) [PMID 21145461]; PCNA (IntAct/BioGRID) [PMID 21145461]; PCNT (DIP) [PMID 25503564]; PDCD2 (HPRD) [PMID 14743216]; PDCD5 (DIP) [PMID 21572988]; PDCD6 (IntAct/BioGRID) [PMID 21145461]; PDE12 (BioGRID) [PMID 26344197]; PDE4D (BioGRID) [PMID 33549845]; PDE6D (IntAct/BioGRID) [PMID 21145461]; PDIA6 (IntAct/BioGRID) [PMID 21145461]; PDXK (IntAct/BioGRID) [PMID 21145461]; PFDN2 (BioGRID) [PMID 35831314]; PFDN5 (DIP) [PMID 21572988].
CUL1 interacts with PHKA2 (BioGRID) [PMID 21145461]; PKM (IntAct/BioGRID) [PMID 21145461]; PLEKHA4 (BioGRID) [PMID 31091453]; PLOD1 (IntAct/BioGRID) [PMID 21145461]; PML (BioGRID) [PMID 18809579]; PMS1 (BioGRID) [PMID 17148452]; POLD1 (BioGRID) [PMID 21145461]; POLR1A (BioGRID) [PMID 35831314]; POLR1B (BioGRID/HPRD) [PMID 14743216, 35831314]; POLR1D (HPRD) [PMID 14743216]; POLR1E (BioGRID/HPRD) [PMID 14743216, 35831314]; POLR1G (BioGRID/HPRD) [PMID 14743216, 35831314]; POLR2A (BioGRID) [PMID 30349055]; POLR2E (BioGRID) [PMID 35831314]; POLR2H (BioGRID/HPRD) [PMID 14743216, 35831314]; POLR2L (HPRD) [PMID 14743216]; POLR3H (BioGRID) [PMID 35271311]; POMP (IntAct/BioGRID) [PMID 21145461]; POP1 (IntAct/BioGRID) [PMID 21145461]; PPAN (IntAct/BioGRID) [PMID 21145461]; PPIA (IntAct/BioGRID) [PMID 21145461]; PPL (IntAct/BioGRID) [PMID 21145461]; PPP1CA (IntAct/BioGRID/HPRD) [PMID 17274640]; PPP1CC (IntAct/BioGRID) [PMID 21145461]; PPP1R12A (BioGRID) [PMID 22863883].
CUL1 interacts with PPP2CA (IntAct/BioGRID) [PMID 21145461]; PPP6C (BioGRID/HPRD) [PMID 14743216, 35831314]; PPP6R1 (BioGRID/HPRD) [PMID 14743216, 35831314]; PRDM10 (IntAct/BioGRID) [PMID 21145461]; PRDX1 (IntAct/BioGRID) [PMID 21145461]; PRDX2 (IntAct/BioGRID) [PMID 21145461]; PRDX3 (IntAct/BioGRID) [PMID 21145461]; PRDX6 (IntAct/BioGRID) [PMID 21145461]; PRKDC (BioGRID) [PMID 34237211]; PRKN (BioGRID) [PMID 12628165, 24793136]; PRMT1 (BioGRID) [PMID 28883095]; PRNP (BioGRID) [PMID 36543142]; PRPF19 (IntAct/BioGRID) [PMID 21145461]; PRPF40A (HPRD) [PMID 14603323]; PSMA1 (IntAct/BioGRID) [PMID 21145461]; PSMA2 (IntAct/BioGRID) [PMID 16759355, 19193609, 21145461]; PSMA3 (IntAct/BioGRID) [PMID 21145461]; PSMA4 (IntAct/BioGRID) [PMID 16759355, 21145461]; PSMA5 (IntAct/BioGRID) [PMID 21145461, 34831298]; PSMA6 (IntAct/BioGRID) [PMID 16759355, 21145461]; PSMA7 (IntAct/BioGRID) [PMID 16759355, 21145461]; PSMB3 (IntAct/BioGRID) [PMID 21145461]; PSMB4 (IntAct/BioGRID) [PMID 9636170, 21145461]; PSMB5 (IntAct/BioGRID) [PMID 21145461]; PSMB6 (IntAct/BioGRID) [PMID 21145461].
CUL1 interacts with PSMD12 (BioGRID) [PMID 26344197]; PSMD4 (BioGRID) [PMID 16759355, 27114451]; PSMF1 (IntAct/BioGRID) [PMID 21145461]; PSMG1 (IntAct/BioGRID) [PMID 21145461]; PSMG3 (IntAct/BioGRID) [PMID 21145461]; PTBP1 (IntAct/BioGRID) [PMID 21145461]; PTCH1 (BioGRID) [PMID 26885983]; PTEN (BioGRID) [PMID 32249768]; PTGS2 (BioGRID) [PMID 17429597]; PTTG1 (BioGRID) [PMID 20198633]; PURA (IntAct/BioGRID) [PMID 21145461]; PWP1 (IntAct/BioGRID) [PMID 21145461]; PWP2 (IntAct/BioGRID) [PMID 21145461]; QARS1 (IntAct/BioGRID) [PMID 21145461]; QDPR (IntAct/BioGRID) [PMID 21145461]; QPCT (IntAct/BioGRID) [PMID 21145461]; RAC2 (BioGRID/HPRD) [PMID 11445862]; RACGAP1 (IntAct/BioGRID) [PMID 21145461]; RACK1 (IntAct/BioGRID) [PMID 21145461]; RAE1 (IntAct/BioGRID) [PMID 21145461]; RAF1 (BioGRID) [PMID 36244648]; RANBP2 (BioGRID) [PMID 21988832]; RARA (BioGRID) [PMID 21145461]; RARS1 (IntAct/BioGRID) [PMID 21145461]; RASAL2 (HPRD) [PMID 14743216].
CUL1 interacts with RASSF1 (BioGRID) [PMID 18071316]; RBBP6 (IntAct/BioGRID) [PMID 21145461]; RBL2 (BioGRID) [PMID 12717421]; RBM14 (BioGRID) [PMID 21145461]; RBM28 (IntAct/BioGRID) [PMID 21145461]; RBM3 (IntAct/BioGRID) [PMID 21145461]; RBM39 (IntAct/BioGRID) [PMID 21145461]; RBM4 (BioGRID) [PMID 21145461]; RBMXL2 (IntAct/BioGRID) [PMID 21145461]; RBPJ (IntAct/BioGRID) [PMID 25609649, 36129980]; RBX1 (BIND/IntAct/DIP/BioGRID/HPRD) [PMID 10230406, 10230407, 10648623, 10713156, 10748083, 11027288 and 75 more]; RCBTB1 (IntAct/BioGRID) [PMID 21145461]; RECQL4 (BioGRID) [PMID 29229926]; REL (BioGRID/HPRD) [PMID 14743216, 35831314]; RELA (BioGRID/HPRD) [PMID 14743216, 35831314]; REPIN1 (BioGRID) [PMID 21145461]; REST (DIP) [PMID 18354482]; RFC1 (BioGRID) [PMID 34237211]; RFC2 (BioGRID) [PMID 34237211]; RHOD (BioGRID) [PMID 31871319]; RHOJ (BioGRID) [PMID 31871319]; RICTOR (BioGRID) [PMID 20832730]; RIN3 (IntAct/BioGRID) [PMID 32552912]; RIPK4 (IntAct/BioGRID) [PMID 26972000, 29435596]; RNF113A (BioGRID) [PMID 35819319].
CUL1 interacts with RNF7 (BioGRID/HPRD) [PMID 10230407, 11483504, 11506706, 19250909, 20638939, 27591266 and 1 more]; RNMT (IntAct/BioGRID) [PMID 21145461]; RNPS1 (IntAct/BioGRID) [PMID 21145461]; RPA1 (BioGRID) [PMID 24332808]; RPA2 (BioGRID) [PMID 24332808]; RPA3 (BioGRID) [PMID 24332808, 34237211]; RPL10A (IntAct/BioGRID) [PMID 21145461]; RPL10L (IntAct/BioGRID) [PMID 21145461]; RPL10P16 (BioGRID) [PMID 21145461]; RPL11 (IntAct/BioGRID) [PMID 21145461]; RPL12 (IntAct/BioGRID) [PMID 21145461]; RPL13 (IntAct/BioGRID) [PMID 21145461]; RPL13A (IntAct/BioGRID) [PMID 21145461]; RPL13P12 (BioGRID) [PMID 21145461]; RPL14 (IntAct/BioGRID) [PMID 21145461]; RPL15 (IntAct/BioGRID) [PMID 21145461]; RPL18 (IntAct/BioGRID) [PMID 21145461]; RPL18A (IntAct/BioGRID) [PMID 21145461]; RPL19 (IntAct/BioGRID) [PMID 21145461]; RPL21 (BioGRID) [PMID 21145461]; RPL21P16 (BioGRID) [PMID 21145461]; RPL21P19 (BioGRID) [PMID 21145461]; RPL22 (IntAct/BioGRID) [PMID 21145461]; RPL23 (IntAct/BioGRID) [PMID 21145461]; RPL23A (IntAct/BioGRID) [PMID 21145461].
CUL1 interacts with RPL24 (IntAct/BioGRID) [PMID 21145461]; RPL26L1 (IntAct/BioGRID) [PMID 21145461]; RPL27 (IntAct/BioGRID) [PMID 21145461]; RPL27A (IntAct/BioGRID) [PMID 21145461]; RPL28 (IntAct/BioGRID) [PMID 21145461]; RPL29P30 (BioGRID) [PMID 21145461]; RPL3 (IntAct/BioGRID) [PMID 21145461]; RPL30 (IntAct/BioGRID) [PMID 21145461]; RPL31 (IntAct/BioGRID) [PMID 21145461]; RPL32 (BioGRID) [PMID 21145461]; RPL34 (IntAct/BioGRID) [PMID 21145461]; RPL35 (IntAct/BioGRID) [PMID 21145461]; RPL35A (IntAct/BioGRID) [PMID 21145461]; RPL36 (IntAct/BioGRID) [PMID 21145461]; RPL36AP37 (BioGRID) [PMID 21145461]; RPL37A (IntAct/BioGRID) [PMID 21145461]; RPL38 (IntAct/BioGRID) [PMID 21145461]; RPL4 (IntAct/BioGRID) [PMID 21145461]; RPL5 (IntAct/BioGRID) [PMID 21145461]; RPL6 (IntAct/BioGRID) [PMID 21145461]; RPL7A (IntAct) [PMID 21145461]; RPL7AP27 (BioGRID) [PMID 21145461]; RPL7AP9 (BioGRID) [PMID 21145461]; RPL7L1 (IntAct/BioGRID) [PMID 21145461]; RPL7P32 (BioGRID) [PMID 21145461].
CUL1 interacts with RPL8 (IntAct/BioGRID) [PMID 21145461]; RPL9 (IntAct/BioGRID) [PMID 21145461]; RPL9P7 (IntAct/BioGRID) [PMID 21145461]; RPL9P8 (IntAct/BioGRID) [PMID 21145461]; RPLP0 (IntAct/BioGRID) [PMID 21145461]; RPLP1 (IntAct/BioGRID) [PMID 21145461]; RPLP2 (IntAct/BioGRID) [PMID 21145461]; RPP14 (HPRD) [PMID 14743216]; RPRD1B (BioGRID) [PMID 35831314]; RPRM (IntAct/BioGRID) [PMID 17353931]; RPS10 (IntAct/BioGRID) [PMID 21145461]; RPS11 (IntAct/BioGRID) [PMID 21145461]; RPS12 (IntAct/BioGRID) [PMID 21145461]; RPS13 (IntAct/BioGRID) [PMID 21145461]; RPS14 (IntAct/BioGRID) [PMID 21145461]; RPS15 (IntAct/BioGRID) [PMID 21145461]; RPS15A (IntAct/BioGRID) [PMID 21145461]; RPS15AP25 (BioGRID) [PMID 21145461]; RPS16 (IntAct/BioGRID) [PMID 21145461]; RPS17 (IntAct/BioGRID) [PMID 21145461]; RPS18 (BioGRID) [PMID 21145461]; RPS19 (IntAct/BioGRID) [PMID 21145461]; RPS2 (IntAct/BioGRID) [PMID 21145461]; RPS20 (IntAct/BioGRID) [PMID 21145461]; RPS21 (IntAct/BioGRID) [PMID 21145461].
CUL1 interacts with RPS23 (IntAct/BioGRID) [PMID 21145461]; RPS24 (IntAct/BioGRID) [PMID 21145461]; RPS25 (IntAct/BioGRID) [PMID 21145461]; RPS26P11 (IntAct/BioGRID) [PMID 21145461]; RPS26P54 (BioGRID) [PMID 21145461]; RPS27 (IntAct/BioGRID) [PMID 21145461]; RPS27A (DIP) [PMID 18264111, 23314863]; RPS28 (IntAct/BioGRID) [PMID 21145461]; RPS3 (IntAct/BioGRID) [PMID 21145461]; RPS3A (IntAct/BioGRID) [PMID 21145461]; RPS4X (IntAct/BioGRID) [PMID 21145461]; RPS5 (IntAct/BioGRID) [PMID 21145461]; RPS6 (IntAct/BioGRID) [PMID 21145461]; RPS7 (IntAct/BioGRID) [PMID 21145461]; RPS7P4 (BioGRID) [PMID 21145461]; RPS8 (IntAct/BioGRID) [PMID 21145461]; RPS9 (IntAct/BioGRID) [PMID 21145461]; RPSA (BioGRID) [PMID 21145461]; RPSAP15 (BioGRID) [PMID 21145461]; RPSAP55 (BioGRID) [PMID 21145461]; RRP12 (IntAct/BioGRID) [PMID 21145461]; RSL1D1 (IntAct/BioGRID) [PMID 21145461]; RTCB (IntAct/BioGRID) [PMID 21145461]; RTN1 (IntAct) [PMID 25543119]; RTRAF (IntAct/BioGRID) [PMID 21145461].
CUL1 interacts with RUVBL1 (BioGRID) [PMID 35831314]; RUVBL2 (IntAct/BioGRID) [PMID 21145461, 35831314]; RXRG (IntAct/BioGRID) [PMID 21145461]; RYR3 (IntAct/BioGRID) [PMID 21145461]; SAP130 (BioGRID) [PMID 18173839]; SBSN (BioGRID) [PMID 33961781]; SCARB1 (IntAct/BioGRID) [PMID 21145461]; SCNN1D (BioGRID) [PMID 23589227]; SDHA (IntAct/BioGRID) [PMID 21145461]; SDHB (IntAct/BioGRID) [PMID 21145461]; SEC23A (IntAct/BioGRID) [PMID 21145461]; SEM1 (IntAct/BioGRID) [PMID 24811749]; SENP3 (BioGRID) [PMID 26511642]; SENP8 (BioGRID) [PMID 20190741, 23408908]; SERBP1 (IntAct/BioGRID) [PMID 21145461]; SERINC5 (BioGRID) [PMID 35474067]; SERPINA12 (IntAct/BioGRID) [PMID 28514442, 33961781]; SF3B1 (IntAct/BioGRID) [PMID 21145461]; SF3B3 (IntAct/BioGRID) [PMID 21145461, 23951410]; SF3B4 (IntAct/BioGRID) [PMID 21145461]; SGTA (BioGRID) [PMID 26344197]; SHMT2 (IntAct/BioGRID) [PMID 21145461]; SKP1 (BIND/IntAct/DIP/BioGRID/HPRD) [PMID 9430629, 9636170, 9663463, 9736735, 9827542, 9990852 and 73 more]; SKP2 (BIND/IntAct/DIP/BioGRID/HPRD) [PMID 9430629, 9636170, 9663463, 9736735, 10230406, 10559858 and 42 more]; SLAMF1 (BioGRID) [PMID 21145461].
CUL1 interacts with SLBP (BioGRID) [PMID 27773672]; SLC25A43 (IntAct/BioGRID) [PMID 21145461]; SLC25A5 (IntAct/BioGRID) [PMID 21145461]; SLC25A6 (IntAct/BioGRID) [PMID 21145461]; SLC6A3 (BioGRID) [PMID 34709416]; SLC7A9 (BioGRID) [PMID 21145461]; SLX1A (IntAct/BioGRID) [PMID 19596235]; SLX1B (IntAct/BioGRID) [PMID 19596235]; SLX4IP (IntAct/BioGRID) [PMID 19596235]; SMAD3 (BioGRID/HPRD) [PMID 11359933, 15798217, 35831314]; SMARCA4 (BioGRID) [PMID 30177679]; SMTNL2 (IntAct/BioGRID) [PMID 28514442]; SNAI1 (BioGRID) [PMID 29331416]; SNORA7A (BioGRID) [PMID 21145461]; SNRNP70 (IntAct/BioGRID) [PMID 11850407, 21145461]; SNRPA (IntAct/BioGRID) [PMID 21145461]; SNRPB (IntAct/BioGRID) [PMID 21145461]; SNRPB2 (IntAct/BioGRID) [PMID 21145461]; SNRPC (IntAct/BioGRID) [PMID 21145461]; SNRPD1 (BioGRID) [PMID 21145461]; SNRPD2 (IntAct/BioGRID) [PMID 21145461]; SNRPD3 (IntAct/BioGRID) [PMID 21145461]; SNRPE (IntAct/BioGRID) [PMID 21145461]; SNRPG (IntAct/BioGRID) [PMID 21145461]; SNW1 (IntAct/BioGRID) [PMID 20467437].
CUL1 interacts with SNX18 (IntAct/BioGRID) [PMID 21145461]; SOAT1 (IntAct) [PMID 21145461]; SORL1 (IntAct/BioGRID) [PMID 21145461]; SOX9 (BioGRID) [PMID 33173725]; SP7 (BioGRID) [PMID 32931083]; SPANXN3 (IntAct/BioGRID) [PMID 28514442]; SPAST (BioGRID) [PMID 35869491]; SPATS2L (BioGRID) [PMID 35831314]; SPDL1 (BioGRID) [PMID 30258100]; SPTAN1 (IntAct/BioGRID) [PMID 21145461]; SPTBN1 (IntAct/BioGRID) [PMID 21145461]; SQSTM1 (BioGRID) [PMID 22674379]; SREK1 (IntAct/BioGRID) [PMID 21145461, 35831314]; SRP14 (IntAct/BioGRID) [PMID 21145461]; SRSF1 (IntAct/BioGRID) [PMID 21145461]; SRSF2 (IntAct/BioGRID) [PMID 21145461]; SRSF3 (IntAct/BioGRID) [PMID 21145461]; SRSF4 (IntAct/BioGRID) [PMID 21145461]; SRSF5 (IntAct/BioGRID) [PMID 21145461]; SRSF6 (IntAct/BioGRID) [PMID 21145461]; SRSF7 (IntAct/BioGRID) [PMID 21145461]; SSB (IntAct/BioGRID) [PMID 21145461]; SSBP1 (IntAct/BioGRID) [PMID 21145461]; SSRP1 (BioGRID) [PMID 22863883]; STAT2 (BioGRID) [PMID 31843895].
CUL1 interacts with STAU1 (IntAct/BioGRID) [PMID 21145461, 30948266]; STIL (IntAct/BioGRID) [PMID 26638075]; STIP1 (BioGRID) [PMID 33239621]; STRBP (IntAct/BioGRID) [PMID 21145461]; STYX (BioGRID) [PMID 27432908]; SUN2 (IntAct/BioGRID) [PMID 30833792, 36318477]; SUPT20HL1 (IntAct/BioGRID) [PMID 21145461]; SWAP70 (BioGRID) [PMID 22863883]; SYNCRIP (IntAct/BioGRID) [PMID 21145461]; SYT7 (BioGRID) [PMID 34237211]; TAF15 (IntAct/BioGRID) [PMID 21145461]; TAFAZZIN (BioGRID) [PMID 35713976]; TAGLN (IntAct) [PMID 32774160]; TARS1 (IntAct/BioGRID) [PMID 21145461]; TBK1 (BioGRID) [PMID 14743216]; TET3 (IntAct) [PMID 23353889]; TFAP4 (BioGRID) [PMID 24500709]; TFG (IntAct/BioGRID) [PMID 21145461]; TGFBR2 (BioGRID) [PMID 28443643]; THRA (BIND/BioGRID/HPRD) [PMID 15604093]; TIA1 (IntAct/BioGRID) [PMID 21145461]; TIAL1 (IntAct/BioGRID) [PMID 21145461]; TIMM13 (IntAct/BioGRID) [PMID 21145461]; TIMM50 (IntAct/BioGRID) [PMID 21145461]; TINAG (IntAct/BioGRID) [PMID 28514442].
CUL1 interacts with TIPARP (BioGRID) [PMID 35439318]; TMEM183A (BioGRID) [PMID 33961781]; TMEM237 (BioGRID) [PMID 35831314]; TNFRSF10B (BioGRID) [PMID 32313199]; TNIP2 (BioGRID) [PMID 27609421]; TNRC6B (IntAct/BioGRID) [PMID 21145461]; TNS2 (BioGRID) [PMID 27432908]; TOP1 (IntAct/BioGRID) [PMID 21145461]; TP53 (BioGRID) [PMID 32807901]; TP73 (BioGRID) [PMID 19581926]; TPD52 (BioGRID) [PMID 35194188, 35831314]; TPI1 (BioGRID) [PMID 21145461]; TPI1P1 (BioGRID) [PMID 21145461]; TRA2B (IntAct/BioGRID) [PMID 21145461]; TRAF1 (IntAct/BioGRID) [PMID 28514442, 33961781]; TRAF2 (BioGRID) [PMID 32313199]; TRAF6 (IntAct) [PMID 17353931]; TRIB2 (BioGRID) [PMID 24211582]; TRIM14 (BioGRID) [PMID 29053956]; TRIM21 (BioGRID) [PMID 16880511, 35831314]; TRIM28 (IntAct/BioGRID) [PMID 21145461]; TRIM47 (BioGRID) [PMID 22863883]; TRIM49 (BioGRID) [PMID 26186194]; TRIM67 (BioGRID) [PMID 36215168]; TRIM9 (BioGRID) [PMID 33961781].
CUL1 interacts with TRIP13 (DIP) [PMID 21572988]; TRRAP (BioGRID) [PMID 19066453]; TSC22D4 (IntAct/BioGRID) [PMID 26186194, 28514442]; TUBA1A (IntAct) [PMID 27291054]; TUBA1C (IntAct/BioGRID) [PMID 21145461]; TUBA4A (IntAct/BioGRID) [PMID 21145461]; TUBB (IntAct/BioGRID) [PMID 21145461]; TUBB1 (IntAct/BioGRID) [PMID 21145461]; TUBB3 (IntAct) [PMID 21145461, 27291054]; TUBB4A (BioGRID) [PMID 21145461]; TUBB4B (IntAct/BioGRID) [PMID 21145461]; TUT4 (IntAct/BioGRID) [PMID 21145461]; TXN (IntAct/BioGRID) [PMID 21145461]; U2AF1 (IntAct/BioGRID) [PMID 21145461]; U2AF2 (IntAct/BioGRID) [PMID 21145461]; U2SURP (IntAct/BioGRID) [PMID 21145461]; UBA1 (IntAct) [PMID 18805092, 22660580]; UBA3 (IntAct) [PMID 18805092]; UBA52 (DIP) [PMID 18264111, 23314863]; UBB (DIP) [PMID 18264111, 23314863]; UBC (IntAct/DIP/BioGRID) [PMID 16196087, 17550899, 18264111, 21145461, 23314863, 24949976 and 1 more]; UBE2D1 (IntAct) [PMID 22660580]; UBE2D2 (IntAct) [PMID 18805092, 24949976]; UBE2E3 (BioGRID) [PMID 19256485]; UBE2F (BioGRID) [PMID 19942853].
CUL1 interacts with UBE2G1 (IntAct) [PMID 22660580]; UBE2M (IntAct/BioGRID) [PMID 17914462, 18805092, 18826954, 19245792, 21247897, 21946088 and 5 more]; UBR5 (BioGRID) [PMID 34237211]; UBXN1 (IntAct/BioGRID) [PMID 18775313, 28152074, 34237211]; UBXN11 (BioGRID) [PMID 28152074]; UBXN7 (IntAct/DIP/BioGRID) [PMID 18775313, 22466964]; UGGT1 (IntAct/BioGRID) [PMID 21145461]; UGP2 (BioGRID) [PMID 22863883]; UHRF1 (BioGRID) [PMID 23297342]; USP1 (BioGRID) [PMID 34237211]; USP11 (IntAct/BioGRID) [PMID 21145461]; USP37 (BioGRID) [PMID 23027877]; USP47 (BioGRID) [PMID 35831314]; USP7 (BioGRID) [PMID 34237211]; VBP1 (DIP) [PMID 21572988]; VCP (IntAct/BioGRID) [PMID 18775313, 22466964, 26112410, 28443643]; VIM (IntAct/BioGRID) [PMID 21145461]; VIRMA (BioGRID) [PMID 29507755]; WDR5 (IntAct/BioGRID) [PMID 21145461]; WWP2 (IntAct/BioGRID) [PMID 21145461]; XRCC1 (BioGRID) [PMID 34237211]; XRCC4 (BioGRID) [PMID 26774286]; XRN2 (IntAct/BioGRID) [PMID 21145461]; YBX1 (IntAct/BioGRID/HPRD) [PMID 16797541, 21145461]; YBX3 (IntAct/BioGRID) [PMID 21145461].
CUL1 interacts with YWHAE (IntAct/BioGRID) [PMID 21145461]; YWHAZ (IntAct/BioGRID) [PMID 21145461]; ZBTB46 (IntAct/BioGRID) [PMID 21145461]; ZC3HC1 (BioGRID) [PMID 16009132, 17389604, 35831314]; ZNF443 (BioGRID) [PMID 21145461]; ZNF704 (IntAct/BioGRID) [PMID 28514442, 33961781]; ZNRF3 (BioGRID) [PMID 29497989]; ZRANB1 (BioGRID) [PMID 35944360]; ZXDA (BioGRID) [PMID 35813202]; ZXDC (BioGRID) [PMID 35813202].
CUL1 is in a complex with ANKRD28 (CORUM) [PMID 14743216]; BTRC (IntAct/CORUM) [PMID 9990852, 10097128, 10644755, 10713156, 11359933, 12464174 and 5 more]; CAND1 (CORUM) [PMID 15537541]; CCDC22 (CORUM) [PMID 23563313]; CCNE1 (CORUM) [PMID 17409098]; CCNF (IntAct) [PMID 14681455, 15520277, 20596027, 34445249]; CDC34 (CORUM) [PMID 11675391]; CDK2 (CORUM) [PMID 17409098]; CDKN1B (CORUM) [PMID 17409098]; CHEK1 (CORUM) [PMID 16137618]; CHUK (CORUM) [PMID 14743216]; CKS1B (CORUM) [PMID 17409098]; COMMD8 (CORUM) [PMID 23563313]; COPS8 (CORUM) [PMID 11337588]; CRY1 (CORUM) [PMID 17463251]; CRY2 (CORUM) [PMID 17463251]; CUL2 (CORUM) [PMID 11337588]; CUL3 (CORUM) [PMID 11337588]; CUL7 (IntAct) [PMID 14681455, 15520277, 34445249, 34478796, 35982156]; FBH1 (IntAct/CORUM) [PMID 11956208, 14681455, 15118074, 15520277, 34445249]; FBXL12 (IntAct) [PMID 11961546, 14681455, 15520277, 23707388, 27215384, 33234069 and 1 more]; FBXL13 (IntAct) [PMID 11961546, 14681455, 15520277, 29348145, 34445249, 35438057]; FBXL14 (IntAct) [PMID 11961546, 14681455, 15520277, 33234069, 34445249, 36372232]; FBXL15 (IntAct) [PMID 11961546, 14681455, 15520277, 21572392, 33234069, 34445249]; FBXL16 (IntAct) [PMID 11961546, 14681455, 15520277, 33234069, 34445249, 34818544].
CUL1 is in a complex with FBXL17 (IntAct) [PMID 11961546, 14681455, 15520277, 30190310, 33234069, 34445249]; FBXL18 (IntAct) [PMID 11961546, 14681455, 15520277, 25654763, 33234069, 34445249]; FBXL19 (IntAct) [PMID 11961546, 14681455, 15520277, 33234069, 34445249]; FBXL2 (IntAct) [PMID 11961546, 14681455, 15520277, 23542741, 33234069, 34445249]; FBXL20 (IntAct) [PMID 11961546, 14681455, 15520277, 33234069, 34731788]; FBXL21P (IntAct) [PMID 11961546, 14681455, 15520277, 23452855, 33234069, 34445249]; FBXL22 (IntAct) [PMID 11961546, 14681455, 15520277, 22972877, 33234069, 34445249]; FBXL3 (IntAct/CORUM) [PMID 11961546, 14681455, 15520277, 17463251, 33234069, 34445249]; FBXL4 (IntAct) [PMID 11961546, 14681455, 15520277, 33234069, 34445249, 36896912]; FBXL5 (IntAct) [PMID 11961546, 14681455, 15520277, 19762597, 33234069, 34445249]; FBXL6 (IntAct) [PMID 11961546, 14681455, 15520277, 32576198, 33234069, 34445249]; FBXL7 (IntAct) [PMID 11961546, 14681455, 15520277, 25654763, 33234069, 34445249 and 2 more]; FBXL8 (IntAct) [PMID 11961546, 14681455, 15520277, 33234069, 34445249, 35438057]; FBXO10 (IntAct/CORUM) [PMID 14681455, 15520277, 23431138, 28515150, 34244497, 34445249]; FBXO11 (IntAct/CORUM) [PMID 14681455, 15520277, 17098746, 23478441, 34445249]; FBXO15 (IntAct) [PMID 14681455, 15520277, 24703837, 34445249]; FBXO16 (IntAct) [PMID 14681455, 15520277, 34445249]; FBXO17 (IntAct/CORUM) [PMID 14681455, 15520277, 18203720, 31646557, 34445249]; FBXO2 (IntAct) [PMID 14681455, 15520277, 34445249, 34515398, 35525855]; FBXO21 (IntAct) [PMID 14681455, 15520277, 26085330, 34445249]; FBXO22 (IntAct) [PMID 14681455, 15520277, 34445249]; FBXO24 (IntAct) [PMID 14681455, 15520277, 25582197, 32828318, 34445249]; FBXO25 (IntAct) [PMID 14681455, 15520277, 34445249, 34513836]; FBXO27 (IntAct/CORUM) [PMID 14681455, 15520277, 18203720, 31432621, 34445249]; FBXO28 (IntAct) [PMID 14681455, 15520277, 23776131, 34445249, 36115843].
CUL1 is in a complex with FBXO3 (IntAct) [PMID 14681455, 15520277, 34445249, 35127719]; FBXO30 (IntAct) [PMID 14681455, 15520277, 34445249, 36799168]; FBXO31 (IntAct/CORUM) [PMID 14681455, 15520277, 16357137, 26124108, 34445249, 35940557 and 1 more]; FBXO32 (IntAct) [PMID 14681455, 15520277, 15531760, 18354498, 25944903, 34178666 and 1 more]; FBXO33 (IntAct) [PMID 14681455, 15520277, 16797541, 34445249]; FBXO34 (IntAct) [PMID 14681455, 15520277, 33842473, 34445249]; FBXO36 (IntAct) [PMID 14681455, 15520277, 34445249]; FBXO38 (IntAct) [PMID 14681455, 15520277, 34445249, 35813202]; FBXO39 (IntAct) [PMID 14681455, 15520277, 34445249]; FBXO4 (IntAct) [PMID 14681455, 15520277, 33784509, 34445249]; FBXO40 (IntAct) [PMID 14681455, 15520277, 32101031, 34445249, 35886949]; FBXO41 (IntAct) [PMID 14681455, 15520277, 34445249, 35598880]; FBXO42 (IntAct) [PMID 14681455, 15520277, 34445249, 36129980]; FBXO43 (IntAct) [PMID 14681455, 15520277, 34445249, 36937431]; FBXO44 (IntAct/CORUM) [PMID 14681455, 15520277, 18203720, 33008920, 34445249]; FBXO46 (IntAct) [PMID 14681455, 15520277, 30171069, 34445249]; FBXO47 (IntAct) [PMID 14681455, 15520277, 34445249, 35489071]; FBXO5 (IntAct) [PMID 14681455, 15520277, 34445249, 35634770]; FBXO6 (IntAct/CORUM) [PMID 14681455, 15520277, 18203720, 27855403, 34445249]; FBXO7 (IntAct) [PMID 14681455, 15520277, 34445249, 36261086]; FBXO8 (IntAct) [PMID 14681455, 15520277, 18094045, 31024008, 34445249]; FBXO9 (IntAct) [PMID 14681455, 15520277, 23263282, 34445249, 35025031]; FBXW10 (IntAct) [PMID 14681455, 15520277, 20498703]; FBXW11 (IntAct/CORUM) [PMID 10097128, 10230406, 10644755, 14681455, 14743216, 15070733 and 3 more]; FBXW12 (IntAct) [PMID 14681455, 15520277, 26171402].
CUL1 is in a complex with FBXW2 (IntAct/CORUM) [PMID 14681455, 15520277, 15640526, 34445249, 35414786]; FBXW4 (IntAct) [PMID 10471509, 14681455, 15520277, 34445249, 35414786]; FBXW5 (IntAct) [PMID 14681455, 15520277, 21725316, 34368969, 34445249, 35414786]; FBXW7 (IntAct/CORUM) [PMID 11565034, 11585921, 14681455, 15520277, 17298674, 24298052 and 2 more]; FBXW8 (IntAct) [PMID 14681455, 15520277, 34445249, 34478796, 35982156]; FBXW9 (IntAct) [PMID 14681455, 15520277]; GPS1 (CORUM) [PMID 11337588]; IKBKB (CORUM) [PMID 14743216]; IKBKE (CORUM) [PMID 14743216]; IKBKG (CORUM) [PMID 14743216]; IQGAP2 (CORUM) [PMID 14743216]; KDM2A (IntAct) [PMID 10945468, 11961546, 14681455, 15520277, 33234069, 33692209]; KDM2B (IntAct) [PMID 11961546, 14681455, 15520277, 33234069, 33692209]; KPNA2 (CORUM) [PMID 14743216]; LMO7 (IntAct) [PMID 14681455, 15520277, 33767426, 34445249]; LRPPRC (CORUM) [PMID 14743216]; MCC (CORUM) [PMID 14743216]; MTIF2 (CORUM) [PMID 14743216]; NEDD8 (CORUM) [PMID 10713156]; NFKB1 (CORUM) [PMID 14743216]; NFKB2 (CORUM) [PMID 14743216]; NFKBIA (CORUM) [PMID 10644755]; NFKBIB (CORUM) [PMID 14743216]; PDCD2 (CORUM) [PMID 14743216]; PFDN2 (CORUM) [PMID 14615539].
CUL1 is in a complex with POLR1A (CORUM) [PMID 14743216]; POLR1B (CORUM) [PMID 14743216]; POLR1D (CORUM) [PMID 14743216]; POLR1E (CORUM) [PMID 14743216]; POLR1G (CORUM) [PMID 14743216]; POLR2E (CORUM) [PMID 14615539]; POLR2H (CORUM) [PMID 14743216]; POLR2L (CORUM) [PMID 14743216]; PPP6C (CORUM) [PMID 14743216]; PPP6R1 (CORUM) [PMID 14743216]; PPP6R2 (CORUM) [PMID 14743216]; RASAL2 (CORUM) [PMID 14743216]; RBX1 (IntAct/CORUM) [PMID 10097128, 10230406, 10471509, 10713156, 10945468, 11337588 and 93 more]; REL (CORUM) [PMID 14743216]; RELA (CORUM) [PMID 14743216]; RUVBL1 (CORUM) [PMID 14615539]; RUVBL2 (CORUM) [PMID 14615539]; SKP1 (IntAct/CORUM) [PMID 9736735, 9990852, 10097128, 10230406, 10471509, 10644755 and 100 more]; SKP2 (IntAct/CORUM) [PMID 9736735, 10230406, 11337588, 11961546, 12609982, 14615539 and 5 more]; SMAD3 (CORUM) [PMID 11359933]; STAP1 (CORUM) [PMID 14615539]; TSPAN17 (IntAct) [PMID 14681455, 15520277, 34445249, 35301243]; URI1 (CORUM) [PMID 14615539]; ZC3HC1 (CORUM) [PMID 16009132].